# TFAP2A (transcription factor AP-2 alpha)

Organism: Homo sapiens
Source: ChIP-Atlas target genes
Method: ChIP-seq peaks within 1 kb of the transcription start site, averaged over public experiments; at most 1,000 genes are listed

Genes ranked by mean peak score (1000):
ARL14EP, SNRPB2, DDX17, NSA2, GFM2, MATCAP2, OTUB1, MYCBP2, TNFAIP1, IFT20, PRICKLE4, FRS3, ZNF337, RESF1, LRRC37A3, ZNF638, ZNFX1, STX16, CST9, RAD52, NOC3L, DDX59, SPSB2, ZNF169, SNX5,
MGME1, AVPI1, TSLIG3B, STARD4, MMAA, APEH, EHMT1, DRC8, NME7, BLZF1, MSANTD2, YARS2, TIMM50, CSTF3, BAG3, ADD1, SLC38A9, PPM1D, PXMP2, POLE, GLT8D2, RSRP1, ABRAXAS1, ZC3H10, CNOT3,
NECAP1, TMEM14A, SOX6, C11orf58, CDC7, EPB41L2, SLC25A42, RBM28, MAP4, MFSD8, ABHD18, PPP1R12C, DYNLT2B, AADAT, TADA3, ARPC4-TTLL3, ARPC4, C21orf91, C7orf25, PICALM, CERS6, PBK, ZNF566, WDR74, USP33,
MAPK8IP3, TRIM52, PARK7, ABT1, NDUFV3, LSM1, BAG4, RFC1, TPRA1, TPK1, DHX8, MCM2, RPS16, HECTD1, SS18L2, CATSPERG, HCFC2, BCL2L1, KATNBL1, MED16, RBM22, SNAP47, JMJD4, MAP2K1, NUP42,
SERTAD3, ECI1, ACACA, GOLGA5, THYN1, ACAD8, PDCD6, SLC26A2, ZNF335, GPR137, ALMS1, STK36, RNF25, HDAC4, ZNF639, PA2G4, CEP112, KLHL11, STRIP2, RBM15, HNRNPH1, C6orf89, BZW2, ANKMY2, SMIM10L1,
PRH1-TAS2R14, THAP12, GVQW3, ATXN10, ZZZ3, C1orf159, FIS1, DHTKD1, MRPL44, WIZ, STK25, HSPA9, NDUFA10, GPX1, AARS2, CCNG2, PMS2, AIMP2, ZBED11, CCDC7, DNAJB1, SLC7A2, WDR37, CYP4V2, TTC21B,
PPP1R13L, WWOX, SRSF4, MRPL38, DYNC2I1, CD320, SETBP1, CEP250, TECR, HIBCH, UTP3, HAPSTR1, LRRC20, SESN1, CEP57L1, ARMC12, CERS5, ACCS, SHCBP1, GCN1, TTC9C, HNRNPUL2, HPS6, LUC7L2, POLR1G,
PLK3, SERPINI1, PDCD10, RANBP9, COXFA4, TEN1, ACOX1, SLC39A14, GDF5, TSFM, RABEP1, GEM, ALG10, G3BP1, SRSF1, CDC25C, AUNIP, MKNK1, ATOSA, PYROXD2, RAD18, ANKRD10, CFDP1, GSR, HOMEZ,
PMS1, ORMDL1, MED11, CARS2, RBMXL1, KYAT3, FAM76A, NBN, RNF168, HM13, P2RX6, CLIP1, NCOA1, TRAPPC4, RPS25, AP5S1, CCNL1, DPP3, SHB, YARS1, S100PBP, DAG1, PIAS4, AKR1A1, NEU1,
CDCA7, SLC66A3, YTHDF2, PRPSAP1, PROSER1, NHLRC3, MIB1, RPRD2, ATRN, TRIB1, MDM2, WSB1, ORAI1, CGN, SENP8, MYO9A, EED, ZSCAN2, BLOC1S1, HMCN1, GAS2L1, TAF11, MYDGF, ARL6IP1, IFT88,
SF3A3, ZHX1-C8orf76, ZHX1, UEVLD, NME6, TMEM9, PIP4K2B, U2SURP, HIBADH, IGF2BP1, MTMR14, DNAJA2, MLYCD, POLR1H, RPP25L, LIMS1, RPL12, LRSAM1, ZGRF1, LARP7, ZNF181, FMO4, TSNAX, PKMYT1, SGF29,
SLC35E2A, PRKAB2, CHD1L, TRMT2A, RANBP1, HBS1L, MAML1, DEPDC1B, ZNF667, SPRYD4, TRIM26, NSUN6, TRMT1L, SWT1, TSPAN3, SPOP, ZNF891, ZNF10, NIPSNAP2, GTF2IRD2B, FRG1, TEAD1, GXYLT1, THOC5, ANKRD36C,
DNAL1, ZYX, HNRNPD, MB, PTP4A2, FAM3C, SLC25A28, PRUNE2, ANKRD36, PLEKHG5, CDK18, RPL36AL, MGAT2, GAPVD1, S100A13, RNF31, PSME2, S100A1, UBE2F, LOC112694756, ZNF583, ASB1, WDR83, MAN2B1, SAE1,
ZNF24, LSM5, FBXO4, TMEM45A, EXOG, ARHGAP19, HSPH1, VPS26C, POFUT3, BTBD1, HSPA5, DDHD2, C19orf53, TRIM27, RFK, NFU1, C1QTNF1, SLC12A2, FAAP20, ARMH3, SEC22C, LPIN2, SCAF8, C12orf75, HMCES,
ITGB1, PARP4, MPI, CD300LG, LRFN4, PDIA4, ARL8B, AVL9, SELENOH, ACO1, TFRC, KLHL32, THAP1, OMA1, DAB1, KEAP1, SLC25A36, UFL1, PAFAH2, STK10, NFIA, NDUFAF4, GAPDH, RIC8B, RGS9,
TIGD6, HMGXB3, ZNF426, EIF4A3, ST6GAL1, PDZD9, CISD3, KLC2, AURKAIP1, FUBP1, DNAJB4, NKIRAS1, TTC17, FRMD6, KIAA0319, RSF1, AAMDC, IFT54, SCAND1, TTC7A, MCFD2, NCKAP5L, FZD5, SOD2, TYSND1,
SLC35E2B, GATAD1, MORF4L1, ATAD2B, NR1D2, PHF3, TMEM237, MAPT, WASHC4, SUFU, COQ10B, GALM, CNDP2, GARRE1, HIGD2B, BBS4, REXO1, MAST4, TERF2, MYLIP, TRIP12, FBXO36, SLC35A1, CIMIP5, TTLL1,
MLLT10, TENT5A, SEMA4F, ALDH7A1, RAD9A, TBL1XR1, LIMK2, HES1, INVS, ERP44, SH2B3, GCNT2, NLRX1, TNFRSF10B, TRAM2, CPOX, PCGF6, EEA1, XRCC2, ZNF862, MAP3K3, NCOA2, DCAKD, EPS8, NUMA1,
LRTOMT, USP53, CTH, TSC22D2, FLOT1, SREBF2, AIPL1, ZFP64, FBRS, MATR3, GTF2H4, BSN, ERLIN1, ERCC1, EIF4A1, ZDHHC17, MRPL34, PAAF1, COA4, SLC39A1, CKS2, SLC3A2, MSX1, RAB8B, ZNF554,
SCMH1, FZR1, ZNF25, RUFY2, RBM34, HEMK1, USP30, MIF, CBFB, MCM3, ZNF268, GINS4, UTP18, MBTD1, STX4, SF3B2, NADK2, SLC29A2, RIGI, KIF22, FAM47E, CD55, RHBDF1, FNDC5, CLDN12,
SRP9, L3HYPDH, CHPT1, ZSWIM8, DYNLT2, ERMARD, CCNO, SNAPC3, INAFM2, RDX, PRIM2, EIF1B, SDE2, JKAMP, FHIP1B, SETD2, ATF7-NPFF, ATF7, PRPF6, NACC1, GOLIM4, EHBP1, ACAT2, METTL8, DCAF17,
OXSR1, ARAP1, TIMCC, TRIM62, GOLGA4, ZKSCAN2, FUCA1, CYB561D1, RNF220, METTL9, SIRT6, ANKRD24, DUS3L, ACTR1B, P2RY2, PDK2, OPN3, CHML, EIF3CL, EIF3C, GPATCH8, ZNF790, TUFM, SH2B1, UBE2Q1,
NRL, NAGLU, ATP1B3, CA2, ATIC, DCAF11, FPGS, R3HCC1L, TUBG1, RETREG3, SORBS3, FRS2, CPSF6, CCT5, ATPSCKMT, ALDH1B1, RRM2B, SMIM14, VKORC1, PKM, CDIP1, ANKRD36B, TRMT6, MCM8, PLEKHA5,
TMTC3, CEP290, UBE2D3, TOMM34, LRRC59, CBR3, CCDC43, FUT8, GAA, RPS10-NUDT3, RPS10, SGK1, RUSC1, TOR3A, RAD51D, SBNO1, DNAJC18, FBXO11, PNKD, VCF1, MTNAP1, PAN3, SH3TC1, ZNF487, FADS2,
SPNS1, CNN3, IRF1, ALG6, BCAT2, RIPOR1, AMOTL2, CEP63, ANAPC13, TIAL1, ZDHHC7, FAM47E-STBD1, CCDC169-SOHLH2, CCDC169, RPS6KA4, KCTD3, DACT3, RHPN1, MAZ, SRRT, MAFA, TRIM37, SPIDR, UBA6, MRFAP1L1,
CCDC88C, PCBD2, PGAP2, ZNF696, SDF4, B3GALT6, ST6GALNAC4, PNPLA6, FANCA, SIX2, SUGT1, TLNRD1, TOP2A, SWSAP1, NUCKS1, SHLD2, OARD1, GLUD1, MED23, DNAJC6, AKAP11, MBD4, IFT122, GTF2A2, RNF103,
SYT7, PYCR2, CCDC14, MCRS1, TLN1, CREB3, MRPS14, BCLAF1, POLR1D, LNX2, SRSF9, DYNLL1, RNF139, ST20-MTHFS, SPHK1, NMRAL1, HMOX2, CISD2, SFXN4, GMFB, MSRA, HNRNPA3, SFI1, SPRYD7, IPO8,
SARNP, ORMDL2, LSM8, GNAI1, TAP1, PSMB9, INTS2, CDV3, USP15, MAP3K14, MTG1, PARM1, ZC3H15, MPC2, DCAF6, EPM2A, WDR54, C2orf81, GET4, SLC5A6, ATRAID, CANX, PRDM11, ITPR1, RPL36A-HNRNPH2,
RPL36A, BTK, CAPN5, PHAX, ZFAND4, PDE4DIP, MAP3K2, MRPL10, LRRC46, SLC11A2, B4GALT1, SAMHD1, ZCWPW2, AZI2, SERPINB8, SMN2, SMN1, RPIA, FADS1, CD164, PRKACB, UBQLN4, CGRRF1, ZBTB26, JAK2,
CYP20A1, TACO1, WASHC2C, NDUFS6, NAA60, POFUT2, SLC19A2, SPRY2, MCC, KAT6B, RASSF1, TBCE, PRDM8, HGS, ARL16, BACC1, RABGEF1, ZNF302, RNF34, LAMTOR2, OSBPL1A, MTRES1, PET117, KAT14, BSG,
PEX3, ADAT2, ITPR2, LARP1B, TMEM170A, PCTP, R3HCC1, BCAP29, GAS2L3, BDH1, RITA1, DDX54, DENR, CDCA7L, ETF1, ZNF143, WASHC2A, GRHL3, RNFT1, CFAP43, PRPF18, TRMT11, SNRPE, WDFY2, H4C12,
DIMT1, SECISBP2, LATS1, SIRT4, HSCB, CHEK2, STOM, DIABLO, GPAM, UST, UTP15, ANKRA2, SAMTOR, THTPA, TUSC3, R3HDM2, FBXO46, YTHDF1, NDE1, BAZ2A, SMARCB1, TAPBP, SKA2, PRR11, CLDND2,
TRIM45, VDAC1, NOL11, INTS6, BMP2K, PPP2R5B, CYP51A1, TSPAN17, DNAJB2, LETM1, FASTKD1, PPP1R16A, TSSC4, LNP1, HNRNPA1L2, C1GALT1, ZNF76, YOD1, MICB, GFUS, C10orf143, ZNF331, PEX2, FREM2, PIM3,
DEPDC5, MARCHF3, MCM6, TMEM8B, FAM221B, MCM9, DDB2, PAM16, PTGS2, ACP6, ARL17B, ARL17A, DSTN, BFSP1, ZNF326, PLCD4, CREB5, HERC3, NPAS4, ING2, DNAJB5, PPP1R15B, FBXW7, DAB2, KDM8,
CEP135, CCNT1, PITRM1, EXOSC5, BCKDHA, ZNF770, GTF3C4, DDX31, CCND1, RNF32, SLC44A1, ANO6, MRPS2, PIERCE1, RFXAP, IKBKG, TNKS2, KCNAB2, C1orf53, KIF21A, SPATA24, ASNSD1, ASDURF, RNF130, IQCE,
PYURF, PIGY, PDK1, RPL22, ZNF787, NNT, PPP4R3A, GNPAT, FSAF1, NXT1, GPSM1, BICRAL, TFAM, MTRNR2L8, KHSRP, TMEM219, PALM2AKAP2, MGAT5B, TPT1, RAB3IP, DCTD, HPRT1, PHB1, RNH1, NDRG2,
G6PD, RTKN, ZNF318, SETD3, CCNK, CENPM, PRMT3, SNX14, NUP107, TENT2, ECE1, IKZF5, ACADSB, NRAS, H4C15, H4C14, BARD1, TDRD7, TIGD1, EIF4E2, HMGCL, CEP120, PPP1R3C, EIF2B2, H4C11,
PLEKHA3, RABEPK, MTMR4, CGGBP1, SREBF1, GMDS, PCID2, CUL4A, NLGN1, FBXL19, PSENEN, CD274, FER, SEMA6C, KCTD15, ZNF783, BCAR1, TBC1D17, AKT1S1, TDRP, IFRD1, BTBD3, SNAP25, RNASEH2C, NUDT18,
KDM2A, ANKRD50, PSMG1, AHI1, VSNL1, UBE2T, CCDC28A, ANKRD39, DGAT1, TBCC, DUSP14, TNC, SERBP1, PLOD2, LDB1, P4HA1, MIS18BP1, MTFP1, GNAI2, ACTR2, GLUL, PWP2, LOC102724159, ZNF384, PARP1,
ZC3H18, S100A16, SETD9, KLF3, TSTD2, NCBP1, ZNF155, SMPDL3A, NIFK, MTRNR2L2, GGA1, ISCA1, GTF2IRD2, RALB, SCARB1, KLF11, C4orf36, HSP90AA1, ZNF48, ACIN1, KMT2A, JMJD8, TMEM14B, ZNF654, TRIM59
